Compounds and their targets, Probes & Drugs
Organism: Homo sapiens

KU59403: PIK3CA (biochemical pActivity 8.52); ATM (biochemical pActivity 8.52; cellular pActivity 7.89)
PD084951: PIK3CA (biochemical pActivity 8.52); PIK3CB (biochemical pActivity 6.48)
(S)-PI3Kα-IN-4: PIK3CA (biochemical pActivity 8.64)
PFE-PKIS 2: PIK3CA (biochemical pActivity 8.74)
GNE-317: PIK3CA (biochemical pActivity 8.7; cellular pActivity 7.52); MTOR (biochemical pActivity 8.05; cellular pActivity 8.05)
CAY10626: PIK3CA (biochemical pActivity 9.05); MTOR (biochemical pActivity 9.22)
PD084169: PIK3CA (biochemical pActivity 9.3); MTOR (biochemical pActivity 8.28)
PI3Kα/mTOR-IN-1: PIK3CA (biochemical pActivity 9.36); MTOR (biochemical pActivity 7.73)
PD083220: PIK3CA (biochemical pActivity 9.7); MTOR (biochemical pActivity 8.38)
YM-201636: PIK3CA (cellular pActivity 5.48); PIKFYVE (biochemical pActivity 7.48; cellular pActivity 7.48)
PD080700: PIK3CA (cellular pActivity 8.38); PIK3CB (cellular pActivity 7.82); PIK3CG (cellular pActivity 8.85)
PD084214: PIK3CA (cellular pActivity 8.91); PIK3CB (cellular pActivity 8.74)
quinostatin: PIK3CA (inhibitor; biochemical pActivity 5.52); PIK3CG (inhibitor; biochemical pActivity 4.52)
GW853609X: PIK3CA (inhibitor; biochemical pActivity 6.69); JAK2 (inhibitor; biochemical pActivity 5.94); PLK1 (cellular pActivity 6.52)
SB-390532: PIK3CA (inhibitor; biochemical pActivity 6.74); GSK3A (biochemical pActivity 6.84); GSK3B (biochemical pActivity 6.84)
GW659009A: PIK3CA (inhibitor; biochemical pActivity 6.74); PIK3CD (inhibitor; biochemical pActivity 8.01)
compound 22 [PMID: 24754609]: PIK3CA (inhibitor; biochemical pActivity 6.88); PIK3CG (inhibitor; biochemical pActivity 8.7)
zinilisib: PIK3CA (inhibitor; biochemical pActivity 7.65)
tersolisib: PIK3CA (inhibitor; biochemical pActivity 7.74)
RLY-2608: PIK3CA (inhibitor; biochemical pActivity 7.86; cellular pActivity 7.43)
gilmelisib: PIK3CA (inhibitor; biochemical pActivity 9.0)
WAY-116356: PIK3CB (biochemical pActivity 4.09)
LTURM34: PIK3CB (biochemical pActivity 5.24); PIK3CD (biochemical pActivity 5.07); PRKDC (biochemical pActivity 7.47)
PD119296: PIK3CB (biochemical pActivity 6.1)
CHEMBL2171944: PIK3CB (biochemical pActivity 6.26); PIK3CD (biochemical pActivity 8.7; cellular pActivity 7.85)
PD081749: PIK3CB (biochemical pActivity 6.69); PIK3CA (biochemical pActivity 8.52)
PD080779: PIK3CB (biochemical pActivity 7.36); PIK3CA (biochemical pActivity 9.2)
rac-KIN-193: PIK3CB (biochemical pActivity 7.52); PIK3CA (biochemical pActivity 5.86)
AZD8186: PIK3CB (biochemical pActivity 8.22)
PD119295: PIK3CB (biochemical pActivity 8.22)
PD243112: PIK3CB (cellular pActivity 5.52); PIK3CD (cellular pActivity 6.05); PIK3CA (cellular pActivity 6.05)
PD084694: PIK3CB (cellular pActivity 8.1); PIK3CA (cellular pActivity 7.12); PIK3CG (cellular pActivity 9.15)
RO1150868-000: PIK3CB (inhibitor; biochemical pActivity 5.99); ARAF (inhibitor; biochemical pActivity 6.06); COQ8A (inhibitor; biochemical pActivity 6.29)
GSK2296823: PIK3CB (inhibitor; biochemical pActivity 7.51); PIK3CD (biochemical pActivity 6.7); PIK3C3 (inhibitor; biochemical pActivity 6.18)
GSK2373693A: PIK3CB (inhibitor; biochemical pActivity 7.93)
GSK2373690: PIK3CB (inhibitor; biochemical pActivity 8.21); PIK3CG (inhibitor)
BAY1082439: PIK3CB (inhibitor; biochemical pActivity 8.51; drug target)
PIK-108: PIK3CD (allosteric modulator; biochemical pActivity 6.18); PIK3CB (allosteric modulator; biochemical pActivity 7.55); PIK3CA (inhibitor; biochemical pActivity 5.0)
TGR-1202 R-enantiomer: PIK3CD (biochemical pActivity 5.84)
Vps34-IN-4: PIK3CD (biochemical pActivity 6.09); PIK3C3 (inhibitor; biochemical pActivity 7.82; cellular pActivity 7.6)
